Set: phagocytosis (GO:0006909)
Species: Caenorhabditis elegans
Database: WormEnrichr library GO Biological Process 2018
Set type: genes annotated to a Gene Ontology biological process

Genes (13):
- crn-2 (Deoxyribonuclease TATDN1)
- unc-51 (Serine/threonine-protein kinase unc-51)
- ced-12 (Cell death abnormality protein 12)
- atg-18 (Autophagy-related protein 18)
- Y51A2D.13 (PLD phosphodiesterase domain-containing protein)
- crn-3 (Exosome complex component 10 homolog)
- cmd-1 (Calmodulin;EF-hand domain-containing protein)
- E04F6.4 (PLD phosphodiesterase domain-containing protein)
- ced-1 (Cell death abnormality protein 1)
- bec-1 (Beclin homolog)
- ctns-1 (Cystinosin homolog)
- klf-1 (Kruppel-like factor 1)
- unc-108 (Ras-related protein Rab-2)
